Relations of Homo sapiens NRP2 in MSigDB transcription factor motif sets, through Pathway Commons

NRP2 has its expression controlled by ATP12A; BPTF; CEBPA; CEBPB; CEBPG; E2F1; FOXO4; GATA1; GFI1; HNF1A; JUN; LEF1; LMO2; MEF2A; NF1; NR3C1; PAX2; POU2F1; RB1; REPIN1; SP1; TCF3; TCF4; TFDP1; ZEB1.